CTD Gene-Chemical Interactions
Organism: Homo sapiens
Source: Harmonizome
Chemical-gene interactions curated from literature

## PAK 104P
Genes: ABCC1

## phenethyl salicylate
Genes: ESR1

## quercetin pentaacetate
Genes: NOS2, PTGS2

## MRS 1191
Genes: ADORA3, BAD, BCL2

## 11,11'-dideoxyverticilin
Genes: CHEK2, MAPK14, TP53

## devrinol
Genes: NR1I2

## Echinomycin
A cyclodepsipeptide that has formula C51H64N12O12S2. (Chemical Entities of Biological Interest Ontology, CHEBI_80052)
Genes: HIF1A, VEGFA

## GW 4869
Genes: SMPD3

## propioin
Genes: AKR1B1, AKR1B10

## simendan
Genes: KCNH2, NAT2, NPPB

## Sulfides
Genes: ALPL, G6PC1, GGT1, GSTP1

## allosamidin
A N-acyl-hexosamine that has formula C25H42N4O14. (Chemical Entities of Biological Interest Ontology, CHEBI_40808)
Genes: CHIT1

## bopindolol
Genes: SLC22A2

## N-desmethyltamoxifen
A stilbenoid that has formula C25H27NO. (Chemical Entities of Biological Interest Ontology, CHEBI_80554)
Genes: CYP1B1, CYP2D6, CYP3A4, CYP3A5, ESR1

## 3,7-O-dimethylquercetin
Genes: NOS2

## CHIR-124
Genes: CHEK1

## tellimagrandin I
A tannin that has formula C34H26O22. (Chemical Entities of Biological Interest Ontology, CHEBI_9433)
Genes: ACHE, GYPA, ITGB3

## Apazone
Genes: NR1I2

## Tolazoline
Genes: PPARA, SLC22A2

## mesaconitine
A diterpenoid that has formula C33H45NO11. (Chemical Entities of Biological Interest Ontology, CHEBI_6773)
Genes: ABCB1, ABCC2, ABCG2

## fasciculin
Genes: ACHE

## 5-hydroxydopamine
Genes: COMT

## S 2238
Genes: F2

## TG 003
Genes: IL1B

## cyanophenphos
Genes: ESR1, ESR2, NR1I2

## diphenyltin
Genes: HSD11B2

## prothiophos
Genes: AR, ESR1, ESR2, HEXB, NR1I2

## Nalbuphine
An organic heteropentacyclic compound that has formula C21H27NO4. (Chemical Entities of Biological Interest Ontology, CHEBI_7454)
Genes: PRL, SLC22A2

## fucosterol
A 3beta-sterol consisting of stigmastan-3beta-ol with double bonds at positions 5 and 24(28). (Chemical Entities of Biological Interest Ontology, CHEBI_27865)
Genes: PTPN1

## allopregnane-3,20-diol
Genes: AKR1C3, SRD5A1

